skeletal muscle cancer
Rattus norvegicus, Alliance of Genome Resources disease annotations

Identifier: DOID:4043
Synonyms: malignant tumor of skeletal muscle
Parent terms: is a skeletal muscle neoplasm; is a muscle cancer
Child terms with annotated genes: rhabdomyosarcoma (8); alveolar soft part sarcoma (1)
Evidence codes: IEP expression pattern

Associated genes (1):
- Mir222 (microRNA 222): marker, IEP PMID:23447020

Further genes annotated to more specific terms (9):
- Slc22a18 (solute carrier family 22, member 18)
- Angpt2 (angiopoietin 2)
- Foxo1 (forkhead box O1)
- Cad (carbamoyl-phosphate synthetase 2, aspartate transcarbamylase, and dihydroorotase)
- Cdkn2a (cyclin-dependent kinase inhibitor 2A)
- Pax3 (paired box 3)
- Dicer1 (dicer 1 ribonuclease III)
- Aspscr1 (ASPSCR1 tether for SLC2A4, UBX domain containing)
- Pax7 (paired box 7)
